Organism: Homo sapiens
Source: Gene Ontology annotations
Aspect: molecular function
Evidence codes: IBA biological aspect of ancestor; IDA direct assay; IEA electronic annotation

Genes annotated directly (2):
- SLC39A14 (solute carrier family 39 member 14): enables, IDA (has input manganese(2+)) PMID:31699897; IBA
- SLC39A8 (solute carrier family 39 member 8): enables, IDA (has input iron(2+)) PMID:22898811; IDA (has input zinc(2+); has input selenite(2-)) PMID:27166256; IDA (has input cadmium(2+)) PMID:27466201; IDA (has input manganese(2+)) PMID:28481222; 4 more

Genes annotated directly: enables, IBA (5):
- SLC39A10 (solute carrier family 39 member 10)
- SLC39A12 (solute carrier family 39 member 12)
- SLC39A4 (solute carrier family 39 member 4)
- SLC39A5 (solute carrier family 39 member 5)
- SLC39A6 (solute carrier family 39 member 6)

Further genes annotated to more specific terms (6):
SLC4A10 SLC4A4 SLC4A5 SLC4A7 SLC4A8 SLC4A9

GO term: monoatomic cation:bicarbonate symporter activity
Enables the transfer of a solute or solutes from one side of a membrane to the other according to the reaction: monoatomic cation(out) + HCO3-(out) = monoatomic cation(in) + HCO3-(in).
Identifier: GO:0140410
Synonyms: monoatomic cation:hydrogencarbonate symporter activity
Parent terms: is a bicarbonate transmembrane transporter activity; is a solute:monoatomic cation symporter activity
Child terms with annotated genes: sodium:bicarbonate symporter activity (6); zinc:bicarbonate symporter activity (1)
